Phenotype: motor developmental delay
Species: Mus musculus
Database: Mouse Genome Informatics, Mammalian Phenotype annotations of single-gene genotypes
Description: acquisition of motor skills or milestones, including gross and/or fine motor abilities, occurs later in development compared to controls
Identifier: MP:0031496
Synonyms: delay in motor development; delayed development of motor milestones; delayed motor development; delayed motor milestones; retarded motor development
Parent terms: is a behavioral developmental delay

Genes whose perturbation gives this phenotype (2):
- Hmbs (hydroxymethylbilane synthase): Hmbs<tm1.1Rjde>/Hmbs<tm1.1Rjde> PMID:30615115
- Tubb4a (tubulin, beta 4A class IVA): Tubb4a<em1Avan>/Tubb4a<em1Avan> PMID:32463361
